# mesothoracic neuromere

Organism: Drosophila melanogaster
Source: Alliance of Genome Resources curated wild-type expression

Any neuromere (FBbt:00005140) that is part of some mesothoracic segment (FBbt:00000018).

Genes expressed here (4):
- shakB (shaking B): (pharate adult stage P15, RNA in situ) PMID:8500183; (pharate adult stage P13, RNA in situ) PMID:8500183; 6 more
- Antp (Antennapedia): (pupal stage, immunohistochemistry) PMID:23536569
- Sema1a (Semaphorin 1a): (prepupal stage P3, immunohistochemistry) PMID:12436113; (pupal stage P6, immunohistochemistry) PMID:12436113; 4 more
- br (broad): (prepupal stage P1, immunohistochemistry) PMID:19883497; (late third instar larval stage, immunohistochemistry) PMID:19883497

Further genes annotated to more specific terms (1):
- gcm (glial cells missing)

Identifier: FBbt:00004059
Parent terms: is a thoracic neuromere; part of mesothoracic segment
Child terms with annotated genes: embryonic mesothoracic neuromere (1); larval mesothoracic neuromere (1)
